# Highly expressed in Fibroblast aortic adventitial

Organism: Homo sapiens
Source: miEAA, Cellular miRNAome Highly expressed mature

microRNAs (12):
- hsa-let-7a-5p
- hsa-let-7f-5p
- hsa-miR-100-5p
- hsa-miR-10a-5p
- hsa-miR-125b-5p
- hsa-miR-127-3p
- hsa-miR-143-3p
- hsa-miR-181a-5p
- hsa-miR-21-5p
- hsa-miR-22-3p
- hsa-miR-26a-5p
- hsa-miR-27a-3p
